positive regulation of heart rate by epinephrine-norepinephrine
Gallus gallus, Gene Ontology annotations

The process in which the presence of epinephrine or norepinephrine in the bloodstream activates, maintains or increases the rate of heart contraction.

Identifier: GO:0001996
Synonyms: positive regulation of cardiac contraction rate by epinephrine-norepinephrine; positive regulation of heart contraction rate by adrenaline-noradrenaline; up regulation of heart contraction rate by epinephrine-norepinephrine; up-regulation of heart contraction rate by epinephrine-norepinephrine; upregulation of heart contraction rate by epinephrine-norepinephrine
Parent terms: is a positive regulation of heart rate; part of positive regulation of blood pressure by epinephrine-norepinephrine
Aspect: biological process
Evidence codes: IEA electronic annotation

Genes annotated directly (1):
- ADRB1 (adrenoceptor beta 1): involved in, IEA
